Curated Gene Ontology annotations of one organism
Evidence codes: EXP inferred from experiment; IDA direct assay; ISS sequence or structural similarity

cytoplasm (cellular component, GO:0005737)
- CK1 (Casein kinase I): located in, ISS

extracellular region (cellular component, GO:0005576)
- CK1: located in, ISS

host cell surface (cellular component, GO:0044228)
- CK1: located in, ISS

protein serine kinase activity (molecular function, GO:0106310)
- CK1: enables, EXP PMID:9334178

protein serine/threonine kinase activity (molecular function, GO:0004674)
- CK1: enables, IDA PMID:24658579

ribonucleoside-diphosphate reductase activity, thioredoxin disulfide as acceptor (molecular function, GO:0004748)
- RNR1 (Ribonucleoside-diphosphate reductase large subunit): enables, ISS

deoxyribonucleotide biosynthetic process (biological process, GO:0009263)
- RNR1: involved in, ISS

Organism: Plasmodium falciparum Dd2
